# Helminthiasis

Organism: Homo sapiens
Source: DisGeNET, all sources
Class: Disease or Syndrome

Score 0.1 to 0.3 (1):
- IL4 (interleukin 4)

Score below 0.1, mostly text-mined (58):
IL13, IL5, IL10, IL33, IL9, IFNG, IL17A, CCL11, FOXP3, MYDGF, IL25, BCL11B, ABO, ADCY9, AGXT, BMAL1, TNFRSF8, TNFSF8, CD38, CRP, CSF2, CTSB, EGFR, MS4A2, FCER2,
GAMT, GLB1, IL1A, IL1B, IL4R, ITGAX, LTBR, SERPINA1, STAT6, TGFB1, TNFSF4, TNFRSF4, TYROBP, EOMES, SUCLA2, IL33R, ADIPOQ, NMUR1, PRDX5, GREM1, NELFCD, FBXW7, SUCNR1, RETN, CYSLTR2,
CLEC7A, NBEAL1, FUZ, SETD7, NLRP3, LINGO2, SERPINA13P, MIR155

UMLS: C0018889
